# FIZ1 (FLT3 interacting zinc finger 1)

Organism: Homo sapiens
Source: ChEA3 tissue library, upper GI
Content: genes co-expressed with the factor in samples of this tissue

Co-expressed genes (300):
RP11-365D23.2, RP4-669P10.19, CTD-2265D6.2, ST6GALNAC4P1, RP11-681H10.1, RPL17P2, ZDHHC20P3, RP11-471J7.1, VPS35P1, AC005307.3, RP11-1152B5.1, RP11-485M7.1, RPL23AP43, DPH5, VN1R74P, NUFIP1P1, RP11-383F6.1, CTD-2339M3.1, FCRLA, RAC1P5, RPS26P4, ABCF2, RP11-166B2.1, LDHAP4, AC009133.22,
RPL7AP4, HCCS, SERBP1P3, AC079807.1, RP11-391L3.5, PHB1P18, RP11-234B24.5, RP11-390F4.2, SUMO1P4, RP11-629B11.4, CTC-559E9.2, RP5-824H1.1, RPS4XP10, EIF5, FHIP2A, KLF11, KCNT1, RPSAP53, AC073052.1, RAB6C-AS1, PLEKHG7, RP1-228H13.2, RP11-1012A1.4, TREX2, BIN3,
RP4-675G8.3, NGF, ANK1, RPL31P61, CHST2, GPR88, AC098614.1, SPECC1, ADAMTS5, WDR88, L1TD1, ZCWPW2, RP11-256G5.1, KCNIP3, RP11-462L8.2, KLF3P1, RP11-123M21.2, KCTD20, RELB, MARCHF3, OR6K1P, HOXA9, RPL23AP91, KCTD9P5, RP11-142L4.3,
COP1P1, CD46P1, VWCE, RPL12P24, MYO5BP3, ABC13-47656900H15.1, SEMA3B, RP11-351E7.2, ZNF649, RP11-159H3.1, FAM169A, TPT1P8, P2RX2, RBM15, B9D2, DRP2, CA1, RPSAP13, RP11-582E3.4, RP11-463J7.3, FRG2B, EDIL3, RP11-680H20.1, EMBP1, UTP23,
TMED1, CCDC38, GATA1, RPL4P5, MTFR2, DAPK3, AC068724.1, HMGA1P3, CDC20P1, C4orf33, TBX18, RPSAP45, PIM1, NBL1, ZNF534, RBM38, SLC40A1, MKRN1, KCNIP2, ZNF784, ANKRD9, NAGA, CHRD, PHF14, RPL21P33,
GSTA9P, CTD-3006G17.2, RDH8, MOV10, GS1-309P15.4, FMO4, SSR1, CATSPERH, COL11A1, XXBAC-B476C20.10, SNRPCP9, ZZZ3, RP11-16F15.2, C20orf144, ZSWIM4, SLC25A39P1, RP11-9D8.1, CDC34, CENPT, HMGN1P8, PCOLCE2, PLEKHA8P1, PVRIG, PON2, STRN4,
SOWAHC, CA2, MYOZ2, SPHK2, RPL9P31, SHF, KLHL20, H2BC9, MFSD2B, YWHAZP6, DDO, ZNF628, MYL12BP2, EEF1A1P36, ST8SIA6, STK17A, NXT1P1, RPS24P13, MAP2K3, AC004381.6, NDUFB4P1, SV2A, AGFG2, NCOA4, STK25,
RPS26P28, RP11-307E17.11, RPA4, MRPL40, DNAJC30, ARL5C, RPL3L, LRRC70, RP11-196I18.3, CTD-3066C23.1, ZCCHC8, LONRF1, TICAM1, SIAH2, BARX1, CCNB2P1, OR7E154P, GFRA3, GCM2, RP11-529K1.3, LCE2B, RP11-1042B17.2, RP11-428P16.3, RP11-791G16.2, MPC1,
TMEM229B, B3GLCT, PEX14, RP11-417L14.1, ABCA5, NATD1, DCUN1D5, CAV3, CDH23, ERMAP, RP11-235D19.2, NR3C2, OFD1, ULK4, PCDHA6, USP1, LMF1, TDP2, CCRL2, RPL7AP71, RP11-40B20.1, RP11-846F4.6, RP11-255B23.1, C3orf49, DCP2,
SALL4P5, EEF1GP2, RGS20, TNRC6A, EDA, AC009961.2, RPL17P25, RSL24D1P8, ZNF217, DCAF17, AC006042.8, H2BC20P, PTX3, RSPH10B2, MPND, RBP7, KRTAP5-4, RPS7P4, PCDHB2, RP11-156G14.6, LRRK2, ST13P6, PANK4, OSBP2, SLC25A53,
SPIN2A, ADAMTSL4, CLEC4A, GEMIN5, FAIM, HRH1, TMCO6, PCDH10, RPL27AP5, RNF168, ETV6, ATP5MC2P1, TIPARP, ARG1, C8orf58, HEMGN, NDUFAF8, CLBA1, C10orf95, RP11-302I18.1, CEP44, FGF10, PCDHB19P, PAMR1, ZBTB48,
ANKZF1, FAM20B, PLEKHG2, C1orf52, BCRP3, RP11-278J20.2, YIPF3, TRIP6, ALDH1A2, BTG3, CAT, PTOV1, TCL1B, CNBP, RPL31P28, HACD2, DCTD, PIKFYVE, GXYLT1, LYL1, RP13-130D24.1, RPS4XP13, CYP26A1, TBC1D10A, SLC4A1
